# GOBP_REGULATION_OF_DNA_TEMPLATED_TRANSCRIPTION_INITIATION

Organism: Homo sapiens
Source: MSigDB 2026.2.Hs, GO biological process

regulation of DNA-templated transcription initiation

Members (88):
BCLAF1, CAND1, CDK4, CEBPA, CREB1, CTNNBIP1, DHX36, DR1, DRAP1, FOSL1, FOXO1, GTF2A1, GTF2A2, HDAC3, HEY2, HMGB1, HNF1A, HNF1B, JUN, KAT8, MED1, MED10, MED11, MED12, MED13,
MED14, MED15, MED16, MED17, MED18, MED19, MED20, MED21, MED22, MED23, MED24, MED25, MED26, MED27, MED28, MED29, MED30, MED31, MED4, MED6, MED7, MED8, MED9, MITF, MYC,
NCOR1, NCOR2, NFKB1, NFKBIA, NKX2-5, NME2, PAXIP1, PIAS1, PPM1D, PSMC6, PWWP2A, RPS3, SETX, SIN3A, SIN3B, SRF, SUB1, SUMO1, TAF1, TAF10, TAF11, TAF12, TAF13, TAF2, TAF3,
TAF4, TAF4B, TAF5, TAF6, TAF7, TAF8, TAF9, TBP, THRA, TP53, TWIST1, ZNF451, ZNHIT1

Exact source: GO:2000142
